Organism: Drosophila melanogaster
Source: Gene Ontology annotations
Aspect: molecular function
Evidence codes: IBA biological aspect of ancestor; IDA direct assay; IEA electronic annotation; IMP mutant phenotype; IPI physical interaction; NAS non-traceable author statement

Genes annotated directly (8):
- Apc (APC-like): enables, IDA (has input arm) PMID:8990193; IEA; IBA
- Apc2 (Adenomatous polyposis coli 2): enables, IPI with arm PMID:10491393; IPI with arm PMID:19279137; IMP (has input arm; occurs in cytosol; part of negative regulation of canonical Wnt signaling pathway) PMID:21471006; IEA; 1 more
- Axn (Axin): enables, IDA (has input arm) PMID:10073940; IPI with arm PMID:19850033; IBA
- Exo70 (Exocyst 70): enables, IPI with arm PMID:16224820
- Hipk (Homeodomain interacting protein kinase): enables, IPI with arm PMID:19088090
- Sec10 (Secretory 10): enables, IPI with arm PMID:16224820
- shg (shotgun): enables, IPI with UniProtKB:Q02248 PMID:11121423
- ssp (sunspot): enables, IPI with arm PMID:20430750

Genes annotated directly: enables, IBA (5):
Spt alpha-Cat Vinc CadN2 Sry-alpha

Complexes and other annotated entities (2):
- Beta-catenin destruction complex, Apc variant: enables, NAS PMID:24931405
- Beta-catenin destruction complex, Apc2 variant: enables, NAS PMID:24931405

GO term: beta-catenin binding
Binding to a catenin beta subunit.
Identifier: GO:0008013
Parent terms: is a protein binding
